Compound: AMIKACIN
Species: Homo sapiens
Database: DGIdb

Targets (7):
- SMN1 (survival of motor neuron 1, telomeric): NCI
- RPSA (ribosomal protein SA): inhibitor; ChEMBL
- IFNG (interferon gamma): NCI
- B2M (beta-2-microglobulin): NCI
- IL2 (interleukin 2): NCI
- MRPL36 (mitochondrial ribosomal protein L36): inhibitor; ChEMBL
- CSF2 (colony stimulating factor 2): NCI
